specific granule deficiency 1
Homo sapiens, GenCC gene-disease validity submissions

Identifier: MONDO:0044207

Genes (1):
- CEBPE (CCAAT enhancer binding protein epsilon): strong (autosomal recessive, Labcorp Genetics (formerly Invitae)) PMID:9371821 PMID:10216107
